Curated gene-disease associations, DisGeNET
Organism: Homo sapiens
Each line gives the genes, then the name.

GJB3, GJA1 -> Erythrokeratoderma
KRT1, KRT10 -> Erythrokeratoderma, Reticular
ELOVL4 -> Erythrokeratodermia with ataxia
SCN9A, NMNAT2 -> Erythromelalgia
ABCB1 -> Escherichia coli Infections
TRPV1 -> Esophageal Diseases
SOD2 -> Esophageal Stenosis
SOD2 -> Esophageal Stricture
SST -> Esophageal Varices
SST -> Esophageal and Gastric Varices
SOD2, PGA5, TRPV1 -> Esophagitis
LINGO1, GABRA1, GSTP1 -> Essential Tremor
FANCA -> Estren-Dameshek Variant of Fanconi Anemia
FANCA -> Estren-Dameshek Variant of Fanconi Pancytopenia
ETHE1, TNK2, TRIM8 -> Ethylmalonic encephalopathy
GNRH1 -> Eunuchoidism, familial hypogonadotropic
DICER1, KEAP1 -> Euthyroid Goiter
TPP2, ADA2 -> Evans syndrome
FLI1, KIT -> Ewings sarcoma-primitive neuroectodermal tumor (PNET)
GDNF -> Excessive drinking
IRX5 -> Excessive tearing
CSTA -> Exfoliative Ichthyosis, Autosomal Recessive, Ichthyosis Bullosa of Siemens-like
COX4I2 -> Exocrine Pancreatic Insufficiency, Dyserythropoietic Anemia, and Calvarial Hyperostosis
CELA3B, MTOR -> Exocrine pancreatic insufficiency
MGME1, NPC1 -> External Ophthalmoplegia
EIF2S3 -> External genital hypoplasia
NUS1 -> Extrapyramidal sign
SOD2 -> Extrinsic allergic alveolitis
TSPAN12 -> Exudative Vitreoretinopathy 5
NDP -> Exudative Vitreoretinopathy, Familial, X-Linked Recessive
CXCL8, TLR2 -> Eye Infections, Bacterial
ACTG1 -> Eye coloboma (in some patients)
POMC -> Eye pain
CSF2, IFNG -> Eyelid Diseases
POLE -> FACIAL DYSMORPHISM, IMMUNODEFICIENCY, LIVEDO, AND SHORT STATURE
TUBB6 -> FACIAL PALSY, CONGENITAL, WITH PTOSIS AND VELOPHARYNGEAL DYSFUNCTION
HOXB1 -> FACIAL PARESIS, HEREDITARY CONGENITAL, 3
SMCHD1, DNMT3B -> FACIOSCAPULOHUMERAL MUSCULAR DYSTROPHY 1B
LMAN1, MCFD2 -> FACTOR V AND FACTOR VIII, COMBINED DEFICIENCY OF
MCFD2 -> FACTOR V AND FACTOR VIII, COMBINED DEFICIENCY OF, 2
